# MP_LONG_GESTATION_PERIOD

Organism: Mus musculus
Source: MSigDB 2026.2.Mm, Mammalian Phenotype Ontology

increase in the average duration of a pregnancy

Members (10):
- Akr1c18 (aldo-keto reductase family 1, member C18)
- Inf2 (inverted formin, FH2 and WH2 domain containing)
- Tiparp (TCDD-inducible poly(ADP-ribose) polymerase)
- Lpar3 (lysophosphatidic acid receptor 3)
- Fshr (follicle stimulating hormone receptor)
- Bmp2 (bone morphogenetic protein 2)
- B4galt1 (UDP-Gal:betaGlcNAc beta 1,4- galactosyltransferase, polypeptide 1)
- Ghr (growth hormone receptor)
- Alppl2 (alkaline phosphatase, placental-like 2)
- Inhbb (inhibin beta-B)

Exact source: MP:0002293
